Gene list: lateral amygdaloid nucleus
Species: Mus musculus (genes given as human orthologs)
Database: Harmonizome dataset Allen Brain Atlas Adult Mouse Brain Tissue Gene Expression Profiles
Description: A nucleus in the basolateral part of the amygdaloid body. (BRENDA Tissue and Enzyme Source Ontology, BTO_0002704)
Set type: tissue
Association: gene-tissue associations by differential expression of gene across tissues
Measurement: gene expression by in situ hybridization

High expression (816):
ZNF830, ACP3, INSIG2, ACSS3, LOC728637, FAM76A, TFDP1, HGF, GLOD4, CATSPERB, PHF14, ARL8B, LRRIQ1, COMMD4, OCRL, PRPF39, GMEB1, AMBRA1, LRRN4CL, A1CF, BIRC2, CBY3, WRNIP1, TCEAL5, SLX4,
TEX10, TMEM247, ODAD3, NUDT14, PPP1R15B, ZNF777, IHO1, WARS2, STK38, FAM110A, SLC9A4, RAD18, SCN11A, LYPD1, SLC35A4, UBE2Q1, TBCD, C11orf97, MEAF6, BTLA, DENND4A, BACC1, POLE2, TPM3, SH3BP1,
OR11H6, SMARCD3, CASP3, FBF1, MALSU1, ATP6V1A, KCNMB3, URB1, SLC1A1, SLC30A7, MBTD1, UBIAD1, UGT2B10, SH3GL2, TXNDC15, HOXB3, HDAC2, FXN, BRPF3, HACE1, YPEL3, KRI1, CD19, TRPM8, PTX3,
NEO1, ORMDL2, SHISA4, ANKFN1, GMPR2, ZC3H18, HOXD4, SUGCT, COX6B2, TBX20, SLC17A4, ASH1L, ZNF697, PCIF1, CCDC148, USP46, BRD7, TBC1D19, KICS2, RNF138, NFYB, ATP1B1, PKM, FANCG, MICAL1,
MINDY2, LUZP2, KCTD14, ACVR1B, SPG11, SLC30A4, LPCAT3, AMPH, SLC39A1, FGR, HIPK4, LYPLA2, PPP1R12A, MAMSTR, SIGLEC10, CDPF1, MED10, ROM1, CD68, SCEL, TBC1D12, CLBA1, SMG7, CHST4, CAV2,
STOM, ZNF316, CACNA1B, TMEM138, ZDHHC7, RCOR1, TNN, WTIP, GDF5, EEF1E1, CALML4, ILF2, CD6, PADI3, E2F7, GPR143, FAT1, GSTK1, WRAP53, LAG3, PRR15, MYOG, HDAC1, PRSS38, RAB43,
SLC22A14, KLHL41, STRA8, RTL1, DNAJC1, TTC28, SLC22A1, PDZD11, MZB1, SDK1, ANKRD26, MMADHC, E2F3, EGFL8, TMEM231, ZNF474, ZNF280B, USP42, CYP8B1, ERCC4, PRX, CLK2, XPO7, BCDIN3D, LSM14B,
BNIP1, LIMA1, FKBP8, CCHCR1, RNASE6, ZNF560, WDR75, TAPBP, FUT1, TPPP2, ZBTB10, FER, F7, LDAF1, EPN2, MTDH, DMC1, UCMA, TBCCD1, ADAMTSL1, CITED2, MACROD2, RABGEF1, DLG3, CNIH3,
CRACR2A, ARMC8, DDX42, EFL1, MAPK7, TAS2R14, TAF11, THAP11, DDX54, ENTREP2, MINDY4, MORC2, FOXN4, ASXL3, HSH2D, IRF2BP1, TARM1, EFS, PKN1, COX11, PIK3R5, INTS7, CCKBR, LRRC66, DDX10,
SRBD1, WFS1, SYCE3, THRB, PRKCI, LPAR3, FOXN2, MED23, APOB, IQGAP3, ULK4, ARHGEF18, FSD2, GRP, TBC1D13, CHEK2, ELK1, SUCNR1, CWC25, C9orf78, ITGA2B, NKPD1, NTRK3, C5orf52, IFT56,
TBL1X, AQP11, RARG, TFAP2B, LRP1B, SORCS3, NDEL1, PTH2R, TMEM9, THOC1, ZFYVE16, HIRA, DTX4, L3MBTL3, CDYL, MXD4, FBXL21P, EIF4EBP2, DUS4L, CPPED1, TAF6, EBNA1BP2, RPH3AL, HSBP1, DDHD2,
ZC3H11A, ATOH8, SPRTN, PIBF1, ZNF446, LLGL2, MEI1, MPHOSPH6, GAL3ST1, MPDZ, IFT22, SOFU1, RNF2, C10orf90, EDAR, SSR3, GPBAR1, DYNLL1, VIPAS39, BMP4, TFEC, EIF2AK3, ABCC1, TMEM237, FBXL6,
ARFGAP3, SZRD1, ANKZF1, RBPJL, RASGEF1A, DNAJC14, ACTR6, FSTL3, PRELID3B, NPPC, HOXC11, SPTBN1, FERRY3, CD40, TSC22D2, PYY, ANKEF1, CYP4A11, PPAN, CKLF, METTL6, LACTB, SAMD4B, ATAD2B, PRICKLE3,
UTP18, PCDH19, EFNA3, SLC17A5, COL23A1, SMO, SYNDIG1L, FXYD1, ARGLU1, PDIA3, HEPH, SLC41A2, ZNF292, BLM, BKGD, LARS1, CAMK1D, XPO4, RYK, NUMBL, ELFN2, DAB2IP, ARFRP1, APBB1IP, TRAPPC3L,
GLIS1, CCDC54, TNNI3K, CLDN17, MAN1A1, FHIP1B, APEX2, G6PC2, SP7, LYAR, ADNP, PRSS22, FKBP14, GALK2, ROR1, IFT38, ENDOV, NSUN5, CCDC57, ERAP1, MRPS33, ETNK2, INTS13, POLA2, PPP4R2,
PCF11, YME1L1, LIMD2, FBXL18, GAPDHS, TUSC2, ROS1, ACKR4, NECAB1, ESM1, CDK7, CDKN2AIP, MCM2, NXT1, ABCG8, SDHC, BIRC7, KLHL26, VSTM2B, SLC10A1, CABLES1, TMEM220, POC1A, BTAF1, TCTN2,
SLC12A9, DPY30, FBXO6, MACO1, RP2, GRPR, TAS2R39, MSC, ADAM10, TMUB2, KPTN, DMXL2, ZNF236, ARHGEF5, ACVR1, CREB3L4, MAP2K1, DUSP18, NXPH2, CCNY, ALKBH1, CFAP57, POLR1D, SDCCAG8, LRRC32,
YY1, RIMBP2, UGT1A3, RILPL2, MYCL, SAMD12, MAF1, OGA, HYCC1, GIMAP8, FMO1, ZC3H12B, TIGD3, TSKU, EXTL1, UIMC1, THBS4, STXBP5, XRN2, NRAS, SLC68A1, ZNF704, ASTL, NECTIN4, SLC4A5,
SNAI2, KLC3, PDE1A, TMOD4, BMAL2, SLC30A2, ACVR2A, FBXO45, SLC39A11, MIS12, RNF181, CACNB1, SIRPA, POLR3H, UEVLD, CREB3, CCDC174, RARS2, USP10, FGF2, EED, CRK, AMZ2, OLR1, LOC101928761,
EFHD2, RITA1, CAMKK1, SLC9A2, GOLGA1, BRI3, AMZ1, KYNU, PTPN6, GIPR, EHBP1, RAPGEF4, ZSWIM8, RBCK1, EQTN, EFTUD2, SPATS2, SLC30A1, DNAAF6, CSTF3, FMO5, RTP4, FLOT1, EYA1, FAM133B,
SBDS, PRKD3, NMT1, LYSMD4, KCNG1, TCTN3, FAM91A1, HEY1, LTBP4, SEC63, FUT2, CTSC, S100A9, ARB2A, WDR45B, ACVR1C, ST14, POLD4, PSPH, ARV1, F2RL1, ZC3H14, MUC20, P4HA1, ATG12,
APOF, MRPS16, DPCD, GALR3, ACER1, POU5F2, TVP23B, SSU72, ALAS1, SLC31A1, USP1, ECD, FRAS1, OR52B2, SPINK8, MAPK8, PODNL1, MDC1, TFPI2, GIMAP4, MATN2, TEX30, PNRC1, ZP1, GPR82,
GPR155, TSPYL5, WASF2, PCK2, MIA2, ANKRA2, CIT, GLYCTK, NEUROG2, ATG13, COX18, TNR, LIMD1, ZNF366, SSX2IP, PEAK1, PDIA2, C1orf210, KDELR1, GPS2, C12orf71, TMPRSS7, DPH7, AK5, BMP2K,
USP30, GID8, ZAR1, PSMB5, RBFA, CCDC169, SMG8, YIPF3, XKR4, FAM120C, ZC3H4, CRTAM, MOCOS, ARHGAP1, RBM15B, GPR20, CEP55, CCNT1, TOP3B, TAS2R42, GARIN5A, TMEFF2, LRRC41, ASTN1, IL27,
OTOF, SLC25A51, FGA, FBXL16, ARHGAP33, KCNQ2, QTRT1, AGER, LOC101928220, RCCD1, ADORA2B, ATG9B, VAX2, ABI2, API5, CAMSAP1, ARPC5, RYBP, PRRX1, KDM7A, STK32C, OTULINL, PFKL, DGKK, ZNF282,
F11R, GPAM, AGRP, GLO1, RAI1, GTF2A1, HMBS, DSN1, HIC1, SLC35D3, CASP7, TAF1A, TYW2, VCAM1, WDR13, SPINK5, ASCL2, EPHA5, CPD, AFP, GLMP, ELP6, IRX6, PXDN, EMID1,
ABHD15, NEURL4, GAS2L3, FEM1A, CNPY3, TMEM121B, NUCKS1, DRAM1, TP53I11, RIPOR2, CA5B, NPM2, SUCLG2, CLDN9, GARIN1B, LZTS1, ASIC2, LNX2, EME1, CFAP45, RPS6KA4, EXD1, OR2T8, MOB1A, PIH1D1,
MEN1, FERD3L, LMO7, KCNRG, PCDHGA11, AMMECR1L, RDH5, DYM, SLC30A3, NAT14, WFDC2, RCVRN, TRPM3, ECM1, ZNF281, AQR, CYB5B, OSBPL10, ARID4A, BBS7, POLK, ODAPH, LMNB2, LPAR4, VPS33A,
C4orf33, UVRAG, CAB39L, LZTR1, PACSIN1, HNRNPH2, CDK5RAP3, PEX11G, VPS8, EID1, TRPC7, NSG2, SPIB, TPD52, TMA7, KIDINS220, PCLAF, ZBTB46, JMJD4, CELSR2, NSUN6, ESRP1, GAPVD1, AUNIP, CAMK1G,
GTPBP2, ATP6V0D2, GINS3, ELK3, GALNT5, MRPS6, HOXB1, TNNT3, NEURL1B, IQCH, TMEM50A, C4orf50, GAB2, XKR7, BCL7A, SOX12, CELF5, MBD3, KIF20A, WDR26, BBIP1, CNEP1R1, DCTN5, PRKCG, CENPT,
SEC16A, PARD3, MTERF4, PSMA5, TMEM72, SEC14L2, GGH, SNX12, MATN3, EBAG9, PPP6C, SLC25A44, CEP70, NAALADL2, CPOX, CHRND, IL13, IFRD1, CNPY4, ISLR2, ERCC1, SPTY2D1, RADX, RBM14, HINT2,
CNIH4, LHFPL1, PHF10, RHOT2, ATP6V0D1, C1QTNF9B, GLT8D2, BLOC1S1, SRSF9, WSB2, ATP6V1G2, MAN2B1, BMP3, GTF2H4, ZNF717, DNAH14, LRWD1, SLC12A6, SLC71A1, RIOX2, PSMD8, ADAMTS8, L2HGDH, LRFN4, MIOS,
ZNF799, CDC34, CEBPA, LCN12, CRYZL1, UGT1A6, EMCN, PLAUR, TOP2B, TXK, MIS18BP1, IP6K1, NBEA, BTBD9, ZNF76, RAB12

Low expression (760):
ADGRE5, AMPD3, RAB3IL1, CLPB, TRIM68, CYP4F8, KIRREL2, SPSB2, INCENP, TCF7L1, SIM1, TAF9B, NUDT4, FZD1, AUH, FIBP, PLA2G2E, CCDC92, IRF7, SLC35E1, CDH12, PACSIN3, UGT2A3, RAB38, EVA1A,
GPR37L1, PKD1L2, SCP2, CASP9, KYAT1, SLC9A8, RTL8C, NT5C3A, CYP51A1, TRIM31, RAB13, STK24, RAD51AP1, TRIM9, FBXO28, PEX7, NFATC1, HCN4, PLCXD2, PGR, PIP4P2, ZDHHC22, SGO2, SFR1, UCK1,
LOXL4, CAPRIN2, MARCHF8, D2HGDH, SLC12A8, KRT81, TNNT1, ADAMTSL5, NUP58, SLC5A9, IGF2BP1, NTM, KCNQ1, RARA, PLP2, LBX1, PALM2AKAP2, LZTFL1, SLC23A2, RBM4B, SMARCD2, PTCHD4, UTF1, SIAH1, CMA1,
ZSWIM9, SALL4, OXA1L, SLC12A3, TMX3, S100A3, IL15RA, SULT6B1, DLX5, EARS2, SMC6, SLC39A2, LOC102723903, EN1, IDE, FCHSD1, CYTH4, IMPG2, UCK2, RBBP5, PAX2, AQP7, GBE1, P2RY10, SLC6A12,
THEM5, ALDH1L1, LILRB4, GOLGB1, RAMP3, RTTN, ITIH3, CCDC28B, PSMD1, FAAP100, LCTL, LRP2BP, NME8, CTRL, CHMP4C, ZNF358, H2BC18, CPSF1, RAB4A, ZNF182, PSENEN, PGGHG, CDC42EP5, GMEB2, CBX3,
C6orf136, OR7A17, FASTKD3, TTC4, DENND4B, APOL6, KBTBD3, SERINC5, SLC38A2, TTF2, AHCY, COXFA4L2, PRPSAP2, IDI1, BRF2, INKA1, VWDE, RIT2, MYL9, CDH1, GAREM2, IMPDH1, ZNF426, PACSIN2, CKAP2L,
POLE3, UAP1, ZFP41, GJB1, AP2A1, SCGN, TADA2B, ZNF24, AVIL, SMU1, MSANTD3, CRYBA2, BCL6, GSX2, CHTF18, ZNF687, KLK6, ESCO2, HUS1, WNK1, CEL, DNMT3B, PSMB1, C20orf141, RAB5C,
INTS9, NIPSNAP2, ZFHX4, NECTIN1, BRIX1, GJB6, SMG9, TBC1D23, TRIM32, PIR, LINGO4, GEMIN7, SEC24C, STEEP1, PPEF1, TMEM80, TNFSF18, MARK4, MUM1, UFC1, RASIP1, BBC3, RNF8, NKIRAS2, MS4A7,
ACYP1, RECQL5, HES3, ODF4, BEST1, TMEM89, RTL3, TDRD1, SERPINF1, OR6B1, UBQLNL, NTN4, SLC34A1, PLEKHG6, RHEBL1, NOP10, SRXN1, YJU2B, ZNF558, PGF, SPMIP5, POP7, WBP1, ASGR2, GAREM1,
PMP22, PIK3CA, DLST, FAM221B, AKAP12, LNPEP, GP2, KNTC1, EFR3B, SRP19, GOLPH3L, LONP2, YRDC, TAP2, SMC1A, TCF15, MPP7, HOXB2, FCHSD2, UFSP2, ERMP1, SCAMP1, CLCN7, RAD9A, STRN3,
SCRN2, SLC39A14, LRIG1, DFFA, CELA1, ATP5MJ, ERICH1, CYP27A1, MEX3C, ZNF267, CST8, PLIN5, SAMD3, LEPROTL1, MPZL3, QTGAL, DSE, MSH4, DDX47, LMF1, MIER1, WNT8B, BEND5, DNAH8, ZMYM4,
TLN1, B4GALT5, SMIM3, PSMB6, MYF5, FKBP11, PHACTR4, AGAP1, RAB7B, SLC25A3, BIK, SYCP2, MTHFD1L, KIZ, RNF216, RAB20, PTAR1, SNX32, SNX19, MAP3K8, MOB3B, ORAI3, SLC20A1, MGST2, OR5AR1,
MTHFD2, RACK1, MET, MRGPRG, EIF4A3, RFX1, HOXD9, MAPK6, MITD1, TOR4A, CMKLR2, WDR31, GRPEL2, ELOVL6, TSPAN8, TRPC4AP, MAP3K6, ADAM20, ARMCX3, PRRX2, ELOVL3, NEFH, WNT2B, PROCR, FSIP2,
CAPN2, B3GAT3, TES, TRMU, VWA5B2, STRA13, ITFG2, MYH13, JARID2, ELOVL4, TMEM234, NBAS, GRHPR, WDHD1, RMP64, EPB41L3, ASB1, CARNMT1, GLDN, KNDC1, ADSS1, EEF2, SLC11A2, MYC, EFHD1,
TMCO1, HAUS7, HOXB4, PPP4R1, SPATA3, PCBD1, LANCL1, RGS7, B3GNT5, COPG2, HIVEP1, SS18L2, CERCAM, ORC5, ZNF775, MCC, MAPT, CRISPLD2, REPS1, DPT, PPA1, FAM89B, TIMM22, DMRTB1, NDUFA8,
TLCD4, TNFRSF13B, SURF4, CITED1, CPEB2, OR10Q1, MTUS2, GALNT12, G6PD, CASQ2, MED8, PTDSS2, RNF135, SOX15, KCNK4, ZMYM1, TESPA1, ACYP2, SERPINB9, TMF1, KLHL7, ITGB3BP, ALDH5A1, CDR2L, MRPS21,
COASY, SLC22A12, COX5A, ZNF276, SNRPD1, FBXL2, UBXN7, TBK1, EPS15, PPARGC1A, MC3R, PGLYRP1, FKBP9, HAS1, NDUFAB1, PIGH, SLC6A13, PHF7, INTS12, CRLF2, DNAJB4, DECR1, ING1, ACSM4, PGC,
PPP4C, CCNDBP1, PLEKHB2, PSMG3, USF3, CXCL3, PAPSS1, PRKG2, AFAP1, OR6S1, NAA80, PSAPL1, GGACT, RIN2, CHRNA9, CD3G, PYGB, VPS53, IGDCC3, RNASE1, PLD1, ADAMTSL4, ZBTB7A, PPP2R5B, MYBPC3,
COL2A1, CISD1, REEP4, CMPK2, ACSL3, SLC22A3, C6orf120, RMDN2, KLHL25, ZIC1, UBASH3A, ATP5F1A, INPP5A, KCNAB3, LYZL4, ESS2, RANGAP1, DCUN1D5, ADARB1, ACAD9, TULP3, MRPL4, ABCA12, MAP4K2, CHP1,
ANKRD33, RIPPLY2, UBE2U, BLVRB, ATG2B, C1R, CLN8, LGALS3, ZNF726, PLPP7, TTC34, RGS19, IL31RA, SCARB1, BLMH, CLASP2, ARMCX6, EEF1AKMT2, FUT7, ADCY7, NR1H2, CRAMP1, EDN2, ADAT2, DYRK1A,
SYT3, DDX17, PCGF2, FMN1, NKAIN4, ABCC10, PCDHB16, ACACA, DRAXIN, GRK2, MARF1, TXNDC9, CLDN12, CCR6, AVPI1, BOK, FLT1, TADA3, PCDHB8, LDLRAD3, MAP6, PLCB2, TAF1D, PLEKHN1, LAMTOR3,
FBXO32, PRKAA1, KIAA1217, VARS1, B3GALT5, RHOC, KLRG2, PKNOX1, UPK3BL1, IL1R2, MTFR1L, TYSND1, TOM1L2, DGAT1, TPGS1, SLC9A1, NOL7, PLEKHG1, PIP5KL1, INO80C, DNAJC18, PELO, H2BC4, ATP6AP2, CDH20,
IGF2R, ZNF263, TST, DNAJC27, ZIK1, PRKN, TMEM121, KIF12, CCDC184, PAH, SMARCA4, CAPN9, DNAAF9, SRPRB, HDAC8, SYT13, RBMX2, GPSM1, RAN, EMC8, GATA2, PIGT, SDHAF3, ANKRD23, FKBP7,
OR1L8, ASPNAT, SLC25A34, NSMAF, HOOK3, SIX6, FEZ1, FABP12, MASP2, DENR, DIP2B, AIFM1, ARHGEF1, ADCY8, PRKAR2A, LRRC3C, NAP1L2, WNT1, HEPACAM2, STX2, RRH, FASN, KCNH8, PCK1, RAD51D,
TMEM192, CFAP97, ZNF398, KCNIP1, FNDC7, MAB21L4, DNAJC5B, ICMT, SCAF11, DVL3, CTIF, SCGB1A1, TIFAB, TPCN2, TSR2, ZNF786, HELB, TRIM63, PANX2, ERMARD, NKIRAS1, PPIP5K2, SNAPC4, TTBK2, TMEM151B,
LRRC14B, HAPLN2, SAFB2, CIP2A, RGS9BP, FNBP1, UPF1, TMPRSS6, TCHHL1, SASS6, ATP5PB, HAUS4, CD74, SERPINB7, MISP, SIPA1L2, NDUFAF8, LY6G6C, HEMGN, STAMBPL1, TTI2, LRRC20, EXOSC3, MOSMO, HADH,
SEMA7A, RBM27, TSC22D4, VWA5A, FAM114A2, TMEM127, CSNK2A1, SLC2A4, PCDHB12, WDR5B, MPST, SPP1, BCL2L1, ITM2A, KCNA10, ITGA3, PHOX2A, GABRA6, KCTD8, MRPS18C, TSC22D3, MACROD1, GSR, FCRLA, POLR3G,
PKN3, MANSC4, NUP93, CTSV, RIOK1, RIPK2, UBE2E2, CDK2AP2, ZNF251, ACOT4, PAPOLB, AGTR2, LRRN2, DTX2, HHATL, TAOK2, LOC102723899, CHCHD10, TEAD1, SPATA31G1, MTM1, PLIN4, DKK4, CNIH1, PIAS2,
UBE4A, LPAR1, PDIK1L, MXD3, PEX3, DDX28, SELENOI, NOVA1, FZD8, ARFGEF3, SIGLEC9, THAP1, TMEM190, ARHGAP12, TCIRG1, TMEM250, TSN, KAT5, TAF4, FNDC5, ADGRF5, PTGDS, SYT2, ALG1, COPE,
AHSG, RARS1, TMTC4, DUSP3, UVSSA, MON1B, GPT, LGI3, DPYS, DCDC1, GARS1, TMEM185B, MFSD6, TCL1A, ACLY, GNPDA1, NUP188, KIF5A, SLC38A1, TBXA2R, TCHP, FLYWCH2, ARPC2, DMAC2, LYNX1,
HIF3A, PDE1C, RPGRIP1L, DUSP10, GADD45GIP1, PI15, SPATA20, HIGD1C, MMP3, RFT1
